# GO0046850 regulation of bone remodeling

Organism: Rattus norvegicus
Source: miEAA, miRWalk GO mature

microRNAs (1):
rno-miR-1-3p
